BCR-ABL Action in CML Pathogenesis
Mus musculus, SMPDB, Enrichment Map gene sets

Identifier: SMP0031692
Note: members projected from human orthologs

Genes (17):
Bad, Bcl2l1, Cbl, Cdkn1b, Crk, Crkl, Gab2, Grb2, Jak2, Mdm2, Mtor, Myc, Pik3r1, Skp2, Sos1, Stat5a, Trp53
